Relations of Homo sapiens ZNF800 in curated interaction databases, through Pathway Commons

ZNF800 interacts with ADARB1 (BioGRID) [PMID 33961781]; ANOS1 (BioGRID) [PMID 33961781]; BRD4 (BioGRID) [PMID 30554943]; CNBP (IntAct/BioGRID) [PMID 28514442, 33961781]; CNTROB (IntAct/BioGRID) [PMID 26496610]; DGCR8 (IntAct/BioGRID) [PMID 28514442, 33961781]; ELAVL1 (BioGRID) [PMID 19322201]; ESR1 (IntAct/BioGRID) [PMID 31527615]; ESR2 (BioGRID) [PMID 29509190]; H2AB2 (BioGRID) [PMID 33961781]; H2AB3 (BioGRID) [PMID 33961781]; H3-4 (IntAct/BioGRID) [PMID 30021884]; HBP1 (BioGRID) [PMID 29911972]; HDAC1 (IntAct/BioGRID) [PMID 28514442, 33961781]; HDAC2 (IntAct) [PMID 26949739]; HSPA8 (IntAct) [PMID 30021884]; KRR1 (BioGRID) [PMID 33961781]; LENEP (BioGRID) [PMID 33961781]; MAGEB2 (BioGRID) [PMID 33961781]; MBD3 (IntAct/BioGRID) [PMID 28514442, 33961781]; MECP2 (IntAct/BioGRID) [PMID 28514442, 33961781]; MTA2 (IntAct/BioGRID) [PMID 28514442, 33961781]; MTA3 (IntAct/BioGRID) [PMID 28514442, 33961781]; MYBBP1A (BioGRID) [PMID 33961781]; NPM1 (IntAct/BioGRID) [PMID 26186194, 28514442, 33961781].
ZNF800 interacts with PRKRA (BioGRID) [PMID 33961781]; PRR11 (IntAct/BioGRID) [PMID 26186194, 28514442, 33961781]; RARA (BioGRID) [PMID 26186194, 28514442, 33961781]; RNF113A (BioGRID) [PMID 35819319]; RNF151 (BioGRID) [PMID 33961781]; RNF4 (BioGRID) [PMID 29180619]; RPL10A (BioGRID) [PMID 33961781]; RPL23A (BioGRID) [PMID 33961781]; RPS10 (BioGRID) [PMID 33961781]; RRP8 (IntAct/BioGRID) [PMID 28514442, 33961781]; SRSF5 (BioGRID) [PMID 33961781]; TM9SF4 (IntAct/BioGRID) [PMID 26496610]; VIRMA (BioGRID) [PMID 29507755]; VPS16 (IntAct/BioGRID) [PMID 26496610]; ZNF2 (IntAct/BioGRID) [PMID 28514442, 33961781]; ZNF48 (BioGRID) [PMID 33961781].